Compound: Pratol
Species: Homo sapiens
Database: Probes & Drugs

Targets (10):
- ACHE (acetylcholinesterase (Yt blood group)): biochemical pActivity 7.46
- TNKS (tankyrase): biochemical pActivity 6.25
- TNKS2 (tankyrase 2): biochemical pActivity 6.34
- CYP3A4 (cytochrome P450 family 3 subfamily A member 4): biochemical pActivity 5.1
- CYP2C19 (cytochrome P450 family 2 subfamily C member 19): biochemical pActivity 5.5
- MEN1 (menin 1): biochemical pActivity 4.65
- KMT2A (lysine methyltransferase 2A): biochemical pActivity 4.65
- TP53 (tumor protein p53): biochemical pActivity 4.85
- CYP19A1 (cytochrome P450 family 19 subfamily A member 1): biochemical pActivity 4.0
- CYP2C9 (cytochrome P450 family 2 subfamily C member 9): biochemical pActivity 5.4
